Gene set: MP_MESANGIOLYSIS
Species: Mus musculus
Database: MSigDB 2026.2.Mm, Mammalian Phenotype Ontology
Description: an injurious glomerular process that affects primarily the mesangium, starting with loosening and detachment of its matrix and progressing to dissolution/attenuation with degeneration of mesangial cells; mesangial cells may show only edema and vacuolization, or may undergo severe degeneration and necrosis
Exact source: MP:0011430

Members (10):
- Lep (leptin)
- Kirrel1 (kirre like nephrin family adhesion molecule 1)
- Itga1 (integrin alpha 1)
- Nos3 (nitric oxide synthase 3, endothelial cell)
- Apoe (apolipoprotein E)
- Crim1 (cysteine rich transmembrane BMP regulator 1)
- Nphs2 (nephrosis 2, podocin)
- Bcl2 (B cell leukemia/lymphoma 2)
- Wt1 (WT1 transcription factor)
- Clec2h (C-type lectin domain family 2, member h)
